mitotic spindle pole body localization
Saccharomyces cerevisiae S288C, Gene Ontology annotations

A process in which a mitotic spindle pole body is transported to, or maintained in, a specific cellular location.

Identifier: GO:1990608
Synonyms: establishment and maintenance of spindle pole body localization
Parent terms: is a spindle pole body localization; is a mitotic cell cycle process
Aspect: biological process
Evidence codes: IDA direct assay

Genes annotated directly (2):
- BBP1 (Bbp1p): involved in, IDA PMID:28356353
- MPS2 (Mps2p): involved in, IDA PMID:28356353

Complexes and other annotated entities (1):
- MPS2-BBP1 spindle pole body anchor complex: involved in, IDA PMID:28356353
